Disease: Ullrich congenital muscular dystrophy 1
Species: Homo sapiens
Database: DisGeNET, curated associations
UMLS: C0410179
Class: Disease or Syndrome

Associated genes (4):
- COL6A3 (collagen type VI alpha 3 chain): score 1.00; CTD, GENOMICS_ENGLAND, ORPHANET, UNIPROT; 4 papers
- COL6A1 (collagen type VI alpha 1 chain): score 0.80; CTD, GENOMICS_ENGLAND, ORPHANET, UNIPROT; 6 papers
- COL6A2 (collagen type VI alpha 2 chain): score 0.80; CTD, GENOMICS_ENGLAND, ORPHANET, UNIPROT; 5 papers
- COL12A1 (collagen type XII alpha 1 chain): score 0.50; CTD, ORPHANET; 1 papers
